Organism: Canis lupus familiaris
Source: Gene Ontology annotations
Aspect: cellular component
Evidence codes: IEA electronic annotation

Genes annotated directly (1):
- B2M (beta-2-microglobulin): part of, IEA

GO term: MHC class I protein complex
A transmembrane protein complex composed of a MHC class I alpha chain and an invariant beta2-microglobin chain, and with or without a bound peptide antigen. Class I here refers to classical class I molecules.
Identifier: GO:0042612
Parent terms: is a MHC protein complex
